Gene list: Hydrocele
Species: Homo sapiens
Database: Enrichr library Jensen DISEASES
Set type: genes associated with a disease
Resource: http://diseases.jensenlab.org/

Genes (9):
XAGE3, GJC2, HSA-MIR-598-3P, HSA-MIR-371A-3P, XAGE2, OBSL1, CALB2, XKR6, MFF
